gad1
Homo sapiens, Harmonizome dataset GeneRIF Biological Term Annotations

glutamate decarboxylase 1 (brain, 67kDa). This gene encodes one of several forms of glutamic acid decarboxylase, identified as a major autoantigen in insulin-dependent diabetes. The enzyme encoded is responsible for catalyzing the production of gamma-aminobutyric acid from L-glutamic acid. A pathogenic role for this enzyme has been identified in the human pancreas since it has been identified as an autoantigen and an autoreactive T cell target in insulin-dependent diabetes. This gene may also play a role in the stiff man syndrome. Deficiency in this enzyme has been shown to lead to pyridoxine dependency with seizures. Alternative splicing of this gene results in two products, the predominant 67-kD form and a less-frequent 25-kD form. [provided by RefSeq, Jul 2008] (NCBI Entrez Gene Database, 2571)

Set type: biological term
Association: gene-biological term associations from literature-supported statements describing functions of genes
Measurement: association by literature curation

Genes (10):
BDNF, CNR1, CTNNB1, GABRB2, GAD1, GAD2, MECP2, MMP7, NPY, SLC1A2
